Organism: Sus scrofa
Source: Gene Ontology annotations
Aspect: molecular function
Evidence codes: IEA electronic annotation

Genes annotated directly: enables, IEA (4):
SLC6A11, SLC6A9, SLC6A6, SLC38A2

Further genes annotated to more specific terms (15):
- SLC1A1 (solute carrier family 1 member 1)
- SLC1A2 (solute carrier family 1 member 2)
- SLC1A3 (solute carrier family 1 member 3)
- SLC1A6 (solute carrier family 1 member 6)
- SLC1A7 (solute carrier family 1 member 7)
- SLC38A7 (solute carrier family 38 member 7)
- SLC6A1 (solute carrier family 6 member 1)
- SLC6A12 (solute carrier family 6 member 12)
- SLC6A13 (solute carrier family 6 member 13)
- SLC6A14 (solute carrier family 6 member 14)
- SLC6A15 (solute carrier family 6 member 15)
- SLC6A20 (solute carrier family 6 member 20)
- SLC6A5 (solute carrier family 6 member 5)
- SLC6A7 (solute carrier family 6 member 7)
- SLC6A8 (solute carrier family 6 member 8)

GO term: amino acid:sodium symporter activity
Enables the transfer of a solute or solutes from one side of a membrane to the other according to the reaction: amino acid(out) + Na+(out) = amino acid(in) + Na+(in).
Identifier: GO:0005283
Synonyms: sodium/excitatory amino acid symporter activity; sodium:amino acid symporter activity
Parent terms: is a amino acid:monoatomic cation symporter activity; is a solute:sodium symporter activity
Child terms with annotated genes: neutral L-amino acid:sodium symporter activity (4); proline:sodium symporter activity (3); gamma-aminobutyric acid:sodium:chloride symporter activity (6); neutral, basic amino acid:sodium:chloride symporter activity (1); glutamate:sodium symporter activity (5); alanine:sodium symporter activity (1)
